Organism: Bos taurus
Source: Gene Ontology annotations
Aspect: biological process
Evidence codes: IEA electronic annotation

Genes annotated directly (1):
- CALM2 (calmodulin 2): involved in, IEA

Further genes annotated to more specific terms (23):
SYNJ2, SNCG, AP3M2, PACSIN1, NLGN3, VAMP2, MX1, OPHN1, DNM2, DNM1, SYNJ1, SCRIB, FCHO2, SNCA, HSPA8, ITSN1, STON1, SNCB, DNAJC6, AP3B2, AP2A2, AP2B1, MX2

GO term: presynaptic endocytosis
A vesicle-mediated transport process in which the presynapse take up external materials or membrane constituents by the invagination of a small region of the plasma membrane to form a new membrane-bounded vesicle.
Identifier: GO:0140238
Parent terms: is a endocytosis; is a establishment of localization in cell
Child terms with annotated genes: synaptic vesicle endocytosis (23)
